Organism: Caenorhabditis elegans
Source: Gene Ontology annotations
Aspect: molecular function
Evidence codes: IBA biological aspect of ancestor; IEA electronic annotation

Genes annotated directly (2):
- yars-1: enables, IEA
- yars-2: enables, IEA; IBA

GO term: tyrosine-tRNA ligase activity
Catalysis of the reaction: L-tyrosine + ATP + tRNA(Tyr) = L-tyrosyl-tRNA(Tyr) + AMP + diphosphate + 2 H+.
Identifier: GO:0004831
Synonyms: tyrosyl-tRNA synthetase activity
Parent terms: is a aminoacyl-tRNA ligase activity
